StemCell_Skottman06_13genes
Homo sapiens, GeneSigDB

Table 4. Genes expressed in HS237 hESCs cultured in either medium but upregulated more than twofold in hESCs cultured in SR medium compared with hESCs in serum-containing medium a Abbreviations: FC  fold change; hESC  human embryonic stem cell; SR  serum replacement.

Tissue: Stem Cell
Study organism: Human
Platform: Affymetrix human genome U133 (HG-U133A and HG-133B)
Source paper: PMID 16100004, Table41

Genes (13):
- AKIRIN1 (akirin 1)
- APOBEC3B (apolipoprotein B mRNA editing enzyme catalytic subunit 3B)
- ARHGEF9 (Cdc42 guanine nucleotide exchange factor 9)
- EFHC2 (EF-hand domain containing 2)
- GUCA1A (guanylate cyclase activator 1A)
- HLA-DQB1 (major histocompatibility complex, class II, DQ beta 1)
- IDO1 (indoleamine 2,3-dioxygenase 1)
- MEG3 (maternally expressed 3)
- NME4 (NME/NM23 nucleoside diphosphate kinase 4)
- NMI (N-myc and STAT interactor)
- PCSK9 (proprotein convertase subtilisin/kexin type 9)
- PGAP1 (post-GPI attachment to proteins inositol deacylase 1)
- TRO (trophinin)
